GO term: maternal aggressive behavior
Species: Rattus norvegicus
Database: Gene Ontology annotations
Description: Aggressive behavior of a female to protect her offspring from a threat.
Identifier: GO:0002125
Synonyms: maternal aggression
Parent terms: is a aggressive behavior
Aspect: biological process
Evidence codes: IBA biological aspect of ancestor; IEA electronic annotation; IEP expression pattern; IMP mutant phenotype; ISO sequence orthology; ISS sequence or structural similarity

Genes annotated directly (4):
- Avp (arginine vasopressin): involved in, IMP PMID:18640147; IBA; IEA
- Avpr1a (arginine vasopressin receptor 1A): involved in, IMP PMID:18640147
- Crhbp (corticotropin releasing hormone binding protein): involved in, IMP PMID:27368148; ISS; ISO
- Oxt (oxytocin/neurophysin I prepropeptide): involved in, IEP PMID:18655888; IBA; IEA
